Organism: Homo sapiens
Source: Enrichr library Rummagene signatures
Set type: gene sets mined from supplementary tables of open-access papers
Resource: https://rummagene.com/

Labelled down (30):
ADAM9, KERA, MBL2, CCL2, CLEC4G, CCL24, LTA, HGFAC, ZP1, CLEC11A, LGI4, INS, ADAMTS19, SULF2, F13B, TGM6, BMP5, GDF2, LEP, ELFN1, HTRA4, RSPO4, P4HA3, P3H1, PLAU,
COCH, PLXNA4, TCHHL1, WNT3, SERPINA6

Set: PMC9301135-DataSheet1.xlsx-down Matrisome Genes TF pert-Unnamed 7
Study: PMC9301135
